negative regulation of protein depolymerization
Homo sapiens, Harmonizome dataset GO Biological Process Annotations 2025

Any process that stops, prevents or reduces the frequency, rate or extent of protein depolymerization. (Gene Ontology, GO_1901880)

Link: http://amigo.geneontology.org/amigo/term/GO:1901880
Set type: biological process
Association: gene-biological process associations from curated gene annotations
Measurement: association by literature curation

Genes (26):
ATXN7, CIB1, MID1IP1, TRIM54, PLEKHH2, CLASP1, CAMSAP2, STMN2, KATNB1, ARHGEF2, NAV3, CKAP2, GAS2L2, TAOK1, FGF13, HDGFL3, GAS2L1, LIMA1, SPEF1, BMERB1, TTBK2, PROC, SLC25A23, CLASP2, TPX2,
PIK3CA
